Organism: Danio rerio
Source: Gene Ontology annotations
Aspect: molecular function
Evidence codes: IBA biological aspect of ancestor; ISS sequence or structural similarity

Genes annotated directly (5):
- slc38a2 (solute carrier family 38 member 2): enables, ISS; IBA
- slc38a5a (solute carrier family 38 member 5a): enables, IBA
- slc38a6 (solute carrier family 38 member 6): enables, IBA
- slc38a7 (solute carrier family 38 member 7): enables, IBA
- slc38a9 (solute carrier family 38 member 9): enables, ISS

GO term: L-glutamine transmembrane transporter activity
Enables the transfer of L-glutamine from one side of a membrane to the other. L-glutamine is 2-amino-4-carbamoylbutanoic acid.
Identifier: GO:0015186
Parent terms: is a neutral L-amino acid transmembrane transporter activity; is a L-amino acid transmembrane transporter activity
Child terms with annotated genes: L-glutamine:sodium symporter activity (1)
